# Hsp90 protein binding (GO:0051879)

Organism: Caenorhabditis elegans
Source: WormEnrichr library GO Molecular Function AutoRIF Predicted zscore
Set type: genes predicted for the term from their co-expression with genes already linked to it

Genes (200):
ace-3, agr-1, apb-1, apd-3, apl-1, aqp-2, ark-1, arx-3, asd-2, atf-2, B0286.1, B0353.1, bed-2, bicd-1, bkip-1, C02B10.3, C05D11.13, C05E11.3, C09F5.1, C11E4.6, C13F10.1, C14H10.2, C16H3.3, C17H11.6, C32D5.7,
C33D9.6, C34F6.9, C35E7.4, cdgs-1, cdh-9, ceh-20, ceh-34, ceh-48, ceh-58, ceh-88, cey-1, cki-1, clc-2, clc-5, clc-7, cmd-1, cnb-1, cog-1, col-121, cpn-2, csnk-1, cutl-28, cwn-2, daf-19, dgk-2,
dhcr-7, dim-1, dpy-10, dpy-14, dpy-17, dsh-1, dyf-11, dyf-7, eat-16, efn-2, egl-30, egl-9, elt-3, elt-6, ensh-1, epc-1, eva-1, exc-4, F11D5.1, F13H10.5, F14B4.1, F20C5.6, F20D6.10, F26F12.4, F33G12.6,
F35D2.3, F42C5.9, F43B10.1, F46G11.4, F47G4.4, F48E3.2, F52G3.1, F52H2.1, F53A10.2, F53C3.3, F54E4.3, F57A8.1, F57G12.1, F58H1.5, fbxo-11.2, fkb-1, flcn-1, flh-2, fos-1, gei-13, gei-15, gldi-4, goa-1, grdn-1, his-71,
hmr-1, hsp-12.1, ifa-3, iff-2, insc-1, jamp-1, jmjd-3.1, K09F5.6, kal-1, ldb-1, let-381, let-522, let-60, let-607, lin-26, lin-39, lron-12, magu-2, magu-4, maph-9, marc-4, mbk-2, mec-6, mgl-1, mig-10,
miz-1, mlp-1, mtcl-1, nab-1, nex-4, nhr-91, nlf-1, nsy-4, nuaf-6, obr-3, pab-2, pat-9, pct-1, pmpl-1, pptr-1, pqn-73, prkl-1, pros-1, ptb-1, ptp-4A2, R06A10.4, R148.5, rgs-1, rhgf-2, ric-3,
rrc-1, rsbp-1, rsu-1, set-19, set-20, smp-1, somi-1, srlf-15, sup-12, sup-37, syd-9, sym-2, T02E9.5, T13C2.3, T14B1.1, T15B12.1, T18D3.6, T19C3.4, T20F5.4, T28F4.1, tag-273, tmd-2, tni-1, tsp-11, tsp-13,
tsp-17, tsp-20, ttbk-7, ugt-60, unc-115, unc-129, unc-6, unc-95, unc-97, vab-9, W06A7.4, W06H8.6, wrk-1, Y110A2AL.4, Y119C1B.10, Y50E8A.5, Y54G11A.9, Y67D8C.9, zag-1, ZC190.5, ZC449.5, ZK1010.8, ZK287.1, ZK512.11, ztf-27
